GO term: phosphatidylcholine phospholipase C activity
Species: Danio rerio
Database: Gene Ontology annotations
Description: Catalysis of the reaction: a 1,2-diacyl-sn-glycero-3-phosphocholine + H2O = a 1,2-diacyl-sn-glycerol + H+ + phosphocholine.
Identifier: GO:0034480
Synonyms: phosphatidylcholine phospholipase C-type activity; phospholipase C, acting on phosphatidylcholine
Parent terms: is a C-type glycerophospholipase activity
Aspect: molecular function
Evidence codes: IEA electronic annotation; ISS sequence or structural similarity

Genes annotated directly (2):
- phospho1 (phosphoethanolamine/phosphocholine phosphatase 1): enables, ISS
- smpd1 (sphingomyelin phosphodiesterase 1): enables, IEA
